# PSMB1

Organism: Homo sapiens
Source: miEAA, NPInter mature

microRNAs (7):
- hsa-miR-582-3p
- hsa-miR-551b-3p
- hsa-miR-509-3p
- hsa-miR-125b-5p
- hsa-miR-548k
- hsa-miR-559
- hsa-miR-3161
